# Blepharochalasis

Organism: Homo sapiens
Source: Harmonizome dataset DISEASES Text-mining Gene-Disease Association Evidence Scores 2025
Set type: disease
Association: gene-disease associations from automated text-mining of biomedical literature
Measurement: association by text-mining

Genes (30):
- FAM53A (family with sequence similarity 53 member A)
- TMEM129 (transmembrane protein 129, E3 ubiquitin ligase)
- SLBP (stem-loop histone mRNA binding protein)
- GSN (gelsolin)
- SERPING1 (serpin family G member 1)
- COL8A2 (collagen type VIII alpha 2 chain)
- FKBP14 (FKBP prolyl isomerase 14)
- SCIN (scinderin)
- ABCC6 (ATP binding cassette subfamily C member 6)
- EFEMP1 (EGF-like fibulin extracellular matrix protein 1)
- TTR (transthyretin)
- TACC3 (transforming acidic coiled-coil containing protein 3)
- MMP3 (matrix metallopeptidase 3)
- ADAMTS2 (ADAM metallopeptidase with thrombospondin type 1 motif 2)
- ELN (elastin)
- MCEE (methylmalonyl-CoA epimerase)
- CHST6 (carbohydrate sulfotransferase 6)
- TGFBI (transforming growth factor beta induced)
- ATP1A4 (ATPase Na+/K+ transporting subunit alpha 4)
- ATP1A1 (ATPase Na+/K+ transporting subunit alpha 1)
- PLOD1 (procollagen-lysine,2-oxoglutarate 5-dioxygenase 1)
- TNXB (tenascin XB)
- FBLN5 (fibulin 5)
- SLC36A2 (solute carrier family 36 member 2)
- RNGTT (RNA guanylyltransferase and 5'-phosphatase)
- VSX1 (visual system homeobox 1)
- UBIAD1 (UbiA prenyltransferase domain containing 1)
- COL5A2 (collagen type V alpha 2 chain)
- KRT12 (keratin 12)
- SAA2 (serum amyloid A2)
